Transcription factor: ZNF276 (zinc finger protein 276)
Species: Homo sapiens
Database: ChEA3 tissue library, fibroblast
Content: genes co-expressed with the factor in samples of this tissue

Co-expressed genes (300):
NFATC2IP, RILPL2, MACROH2A1, PRR13P5, CEP250, DIP2A, ORAI2, AIM2, RNASEK-C17orf49, PEX26, E2F2, MTATP6P27, JMJD7-PLA2G4B, SLC4A5, GOLGA6L22, LYPD5, OPA3, USHBP1, WHAMM, ZNF554, IL40, P2RX5-TAX1BP3, RGS12, MAK, FCRL1,
BCL2L15, PTGES3L, RPS3AP40, CTB-1048E9.7, MRPS33, UBA52, EPC1, ANOS2P, B3GNT4, ACACB, CA5A, GSDMA, CPAMD8, LRRC57, ZBTB8A, AMD1P4, FLCN, DMWD, RP11-713H12.1, UPF3AP3, AC010886.2, WDR17, SHISAL2A, MAPK13, OR7E13P,
RPS6KA3, CYP4B1, AP4S1, MED15P9, CEP89, GATD1, PPP1R37, TINCR, DNAJC7, C8orf74, DNAAF6, SRPK3, DENND5B, AC009961.2, RP11-7G12.1, RAD9A, ST3GAL2, KIF6, CYTH2, IFNLR1, ZNF556, CHFR, CD33, BRICD5, AKNA,
PNPLA1, ZNF583, DOC2A, RILPL1, FUZ, DNAJC5G, PTK6, PCSK7, FTLP10, MPV17L, SIRT7, RPH3AL, WTIP, ZNF713, ARFRP1, C15orf40, PTGDR2, ADGRG4, GSTZ1, LUC7L, METRN, DRC7, PROSER3, ZNF844, MRPL20,
MRI1, DHODH, STAG3L2, CATSPERB, MTND6P3, DSTYK, TMEM134, SLC12A8, RP11-64B16.2, JRK, HINFP, GALR1, SYTL1, CDHR4, GPAT4, CASP16P, RNF216, CDK10, NARF, CAPS, FAAP20, CHD2, SPIRE2, AL354828.1, STOML1,
CHRNA7, SPACA6, KIAA2013, CYP4F3, DNHD1, MRPS17P1, CFAP92, ZNF506, TCHP, PTCD1, MAVS, RPS6KA5, CDK11A, RPL23AP21, PDE1B, TEX13C, RDH13, BDH1, CSNK1E, WHAMMP2, NWD1, RP11-555K12.1, PXYLP1, MLPH, ZNF785,
SEPTIN12, VMAC, ATAD5, GAK, RP11-44D5.1, IGSF6, SLC12A9, CLDN16, CFLAR, KLRD1, GOSR1, TREX2, MT-ND5, LCA5L, FRMD4A, IL2RA, CMTM7, TSLIG3C, CNKSR3, SAMD11, DRAXIN, DCDC1, EP400P1, NFU1P2, LTO1,
POLR2J3, EPN1, CARF, AL360294.1, ABCB9, ZNF526, PROK1, RP3-354N19.3, RTEL1-TNFRSF6B, LCN12, KIF18B, RP11-443I9.1, ATAD3B, TONSL, ZSCAN25, RP11-208P4.1, OR6R2P, TMEM145, MXD3, SPIB, SLC60A1, CDK11B, ATP6V0A2, FAM78A, NFAM1,
PPP2R3B, IER5, INPP5B, TOGARAM2, TRIM66, TMEM184A, BICRA, TUBD1, PLEKHM1P1, AC007969.5, KLK11, LONP2, SLC35E3, TPT1P6, ZNF8, CLN3, TM4SF19, SLC25A34, SUN2, SPACA9, CYTH4, TMPRSS11BNL, CEACAM8, NSUN5P2, FAM221A,
P2RX4, BARX2, COX6B2, TERB1, FCF1, POFUT4, CDK5RAP1, NMNAT1, PABPN1, BORCS8, TRIM36, ZNF500, SANBR, WDR90, CATSPERH, RP11-288H12.3, PDHX, SCAND2P, POLR2J2, HMGB1P8, SLC52A1, NEIL1, SLC6A20, PGAM5, CD72,
ZNF793, TEDC1, OLA1P3, AC111200.2, NPIPB5, WDR62, RNASEH2C, RRP7BP, SOWAHC, ZNF717, AP1M1, FTLP3, PKD1P6, CSNK1D, HAMP, CCDC57, RP11-2I17.1, ASPSCR1, MMP23B, BRI3BP, CHST12, GLB1L2, FAR2P3, SLC2A8, FRRS1L,
ARPIN, CCDC74BP1, FAAP24, METTL21A, LRG1, AC016691.2, RTN3P1, SAFB2, GS1-393G12.13, MCCC2, GOLGA8R, TCAF2, POLR1G, ZNF587, GPR37L1, EIF2B4, TSPAN5, ZNF383, FHIT, MSH5, KLHL26, TMPRSS2, RSU1P2, ZNF764, MISP
